# PMC6338737-41598 2018 36135 MOESM7 ESM.xlsx-RNA Not DE Protein up-Gene Name

Organism: Homo sapiens
Source: Enrichr library Rummagene signatures
Set type: gene sets mined from supplementary tables of open-access papers
Resource: https://rummagene.com/

Labelled up (164):
EPM2AIP1 TATDN1 ARIH2 COA7 SPAST MMAB RER1 PPIG MAP2K4 TACC3 MED15 SYNE2 CPSF4 TMX4 HAUS6 HSPB1 RRAGC ATP5MGL UQCRB VPS28 ERCC6L ZBTB21 EIF2B4 TTC9C PIR
NVL WDR6 HTRA2 DERA UTRN STEEP1 SLC30A7 PDP1 INCENP CD5 KIFC1 HMGCL FHL1 LRSAM1 BCHE TMED7-TICAM2 CKAP2 RPS27L MOCS2 MAP1A GAN TSHZ3 HMMR SUMF2 SESN2
CDC20 OSTF1 GINS3 VCL LGMN ERC1 DENR LDLR FRMD4B MED18 KIF23 SLC12A2 GMFB VAMP7 EMC7 COXFA4 SMAP2 PRKD2 REXO4 KCTD20 DIAPH1 BIRC5 MTMR3 DTX1 GMPPA
PDCL3 ZNF318 CDS2 ATG7 PPP1R9B FADS2 PRKCI RBM3 AS3MT ATP5MG DNAJB12 BEND3 ENDOD1 TRIM23 PTGES3 MAP1S MNAT1 ERBIN GTF2E1 SUN2 HERC2 CCM2 EHMT1 EXOC8 WDR46
CDK17 MED17 TIGAR BUB1B PLK1 MSMO1 MRPL13 PRC1 RAB27A MOV10 KCTD9 KANK4 CEP41 SMIM12 PHKA2 NRBF2 MIF LYPLA2 EPB41L2 BPTF NUP42 PDPR ASCC3 UBE2I FTH1
ATP11C RPTOR IKBKB SPC25 GPX1 KGD4 SPAG5 TK1 PPP1R12C RNF25 FDFT1 CCDC90B PCYT1A NDUFA11 RABGAP1 DNAJC19 TRAPPC10 CTSD TAX1BP3 CA8 HSPH1 B2M KIF21A RNF2 TRIM21
NUTF2 NQO2 STK17B AAR2 SCFD2 KIF11 TMED7 RABGGTA ARHGAP15 TP53 TSLIG3A SOAT1 UGDH AURKA

Study: PMC6338737
